Phenotype: phenylalaninuria
Species: Mus musculus
Database: Mouse Genome Informatics, Mammalian Phenotype annotations of single-gene genotypes
Description: excretion of excessive amounts of phenylalanine in the urine
Identifier: MP:0031642
Synonyms: increased urinary phenylalanine level; increased urine phenylalanine level
Parent terms: is a aminoaciduria; is a increased phenylalanine level

Genes whose perturbation gives this phenotype (1):
- Slc6a19 (solute carrier family 6 (neurotransmitter transporter), member 19): Slc6a19<tm1Dgen>/Slc6a19<tm1Dgen> PMID:21636576
